Set: lam-2
Species: Caenorhabditis elegans
Database: WormEnrichr library Gene Interaction Hubs BioGRID 2018
Set type: interaction partners of the named gene

Genes (9):
- bar-1 (Beta-catenin/armadillo-related protein 1)
- daf-2 (Insulin-like receptor subunit beta;Protein kinase domain-containing protein;receptor protein-tyrosine kinase)
- egl-15 (Myoblast growth factor receptor egl-15;receptor protein-tyrosine kinase)
- let-23 (Receptor tyrosine-protein kinase let-23;receptor protein-tyrosine kinase)
- let-60 (Ras protein let-60)
- let-756 (Protein let-756)
- sem-5 (Sex muscle abnormal protein 5)
- sma-6 (Serine/threonine-protein kinase receptor sma-6)
- sos-1 (Son of sevenless homolog)
